Organism: Danio rerio
Source: FishEnrichr library Phenotype GeneRIF Predicted zscore
Set type: genes predicted for the term from their co-expression with genes already linked to it

Genes (105):
- alcamb (activated leukocyte cell adhesion molecule b)
- arf1 (ARF GTPase 1)
- ascl1a (achaete-scute family bHLH transcription factor 1a)
- ascl1b (achaete-scute family bHLH transcription factor 1b)
- bms1 (BMS1 ribosome biogenesis factor)
- boc (BOC cell adhesion associated, oncogene regulated)
- ccndx (cyclin Dx)
- cdh2 (cadherin 2, type 1, N-cadherin (neuronal))
- cdkn1ca (cyclin dependent kinase inhibitor 1Ca)
- cdx4 (caudal type homeobox 4)
- col18a1a (collagen type XVIII alpha 1 chain a)
- col4a6 (collagen, type IV, alpha 6)
- crabp2b (cellular retinoic acid binding protein 2, b)
- cyp26c1 (cytochrome P450 family 26 subfamily C member 1)
- cyp2aa9 (cytochrome P450, family 2, subfamily AA, polypeptide 9)
- dbx1b (developing brain homeobox 1b)
- dla (deltaA)
- dld (deltaD)
- dpy30 (dpy-30 histone methyltransferase complex regulatory subunit)
- e2f7 (E2F transcription factor 7)
- efnb2b (ephrin B2b)
- ewsr1a (EWS RNA binding protein 1a)
- fezf2 (FEZ family zinc finger 2)
- fgf8a (fibroblast growth factor 8a)
- foxc1a (forkhead box C1a)
- frem1b (Fras1 related extracellular matrix 1b)
- fzd7a (frizzled class receptor 7a)
- gar1 (GAR1 ribonucleoprotein)
- gbx2 (gastrulation brain homeobox 2)
- gli1 (GLI family zinc finger 1)
- gli2a (GLI family zinc finger 2a)
- gli2b (GLI family zinc finger 2b)
- greb1 (growth regulating estrogen receptor binding 1)
- her12 (hairy-related 12)
- her2 (hairy-related 2)
- her8a (hairy-related 8a)
- hes3 (hes family bHLH transcription factor 3)
- hes6 (hes family bHLH transcription factor 6)
- hmx1 (H6 family homeobox 1)
- hoxb1a (homeobox B1a)
- hoxb4a (homeobox B4a)
- hoxb8a (homeobox B8a)
- hoxc9a (homeobox C9a)
- hoxd4a (homeobox D4a)
- id1 (inhibitor of DNA binding 1, HLH protein)
- igf2bp1 (insulin like growth factor 2 mRNA binding protein 1)
- isl2a (ISL LIM homeobox 2a)
- jam3b (junctional adhesion molecule 3b)
- lama1 (laminin subunit alpha 1)
- lamb1a (laminin subunit beta 1a)
- lfng (LFNG O-fucosylpeptide 3-beta-N-acetylglucosaminyltransferase)
- mdka (midkine a)
- meis3 (myeloid ecotropic viral integration site 3)
- meox1 (mesenchyme homeobox 1)
- msgn1 (mesogenin 1)
- myf5 (myogenic factor 5)
- neurog1 (neurogenin 1)
- nkx2.7 (NK2 transcription factor related 7)
- nkx6-1 (NK6 homeobox 1)
- nkx6-2 (NK6 homeobox 2)
- nog1 (noggin 1)
- notch3 (notch receptor 3)
- nr2e1 (nuclear receptor subfamily 2, group E, member 1)
- nrarpa (NOTCH regulated ankyrin repeat protein a)
- nrarpb (NOTCH regulated ankyrin repeat protein b)
- olig4 (oligodendrocyte transcription factor 4)
- otpb (orthopedia homeobox b)
- otx2a (orthodenticle homeobox 2a)
- otx2b (orthodenticle homeobox 2b)
- pax3a (paired box 3a)
- pax3b (paired box 3b)
- pax6b (paired box 6b)
- pbx4 (pre-B-cell leukemia transcription factor 4)
- pes1 (pescadillo ribosomal biogenesis factor 1)
- pitx3 (paired-like homeodomain 3)
- plod1a (procollagen-lysine, 2-oxoglutarate 5-dioxygenase 1a)
- pou3f2b (POU class 3 homeobox 2b)
- prdm12b (PR domain containing 12b)
- ptch2 (patched 2)
- ptmab (prothymosin alpha b)
- qkia (QKI, KH domain containing, RNA binding a)
- rax (retina and anterior neural fold homeobox)
- rpl36 (ribosomal protein L36)
- rps19 (ribosomal protein S19)
- sae1 (SUMO1 activating enzyme subunit 1)
- sec31a (SEC31 homolog A, COPII coat complex component)
- selenoh (selenoprotein H)
- serpinh1b (serpin peptidase inhibitor, clade H (heat shock protein 47), member 1b)
- six3b (SIX homeobox 3b)
- smo (smoothened, frizzled class receptor)
- snai1b (snail family zinc finger 1b)
- sox11a (SRY-box transcription factor 11a)
- sox2 (SRY-box transcription factor 2)
- sox9b (SRY-box transcription factor 9b)
- tbx2a (T-box transcription factor 2a)
- tfap2a (transcription factor AP-2 alpha)
- tnnt2c (troponin T2c, cardiac)
- tnnt3a (troponin T type 3a (skeletal, fast))
- vsx2 (visual system homeobox 2)
- wnt1 (wingless-type MMTV integration site family, member 1)
- yap1 (Yes1 associated transcriptional regulator)
- ybx1 (Y box binding protein 1)
- zbtb16a (zinc finger and BTB domain containing 16a)
- zeb1b (zinc finger E-box binding homeobox 1b)
- zeb2a (zinc finger E-box binding homeobox 2a)

Set: regulation of neural precursor cell proliferation
